Organism: Homo sapiens
Source: Enrichr library Rummagene signatures
Set type: gene sets mined from supplementary tables of open-access papers
Resource: https://rummagene.com/

Labelled up (497):
ABCC5, RASL11A, MAP3K8, NETO2, GNPTAB, MPDZ, PDE4B, AGFG2, TNFAIP6, DAB2, ASIC1, KRTAP1-4, MSH2, TOX2, PPA1, ACSS3, FMOD, TRIB2, SETD7, GYS1, PAPSS2, ZBED6, MGST2, FTH1, PSG4,
HDAC1, BCL3, GPRC5A, HSPA1A, ACVR2A, HAND2, CCDC8, CCPG1, TGFBR1, PTTG1IP, SERINC2, GTF2H2C, AKR1C1, SLC27A1, NUSAP1, SAT1, FAM227B, THRB, PRKCH, EFCAB11, GTF3C1, CEACAM4, TRIM2, MBOAT2, NNMT,
SLC2A10, VCAN, PTGES, SIX5, PKDCC, PPP1R3C, PDLIM3, RBBP7, XRCC2, TNFRSF11B, OPHN1, TENT5B, GAS7, BAALC, PISD, QPCTL, GTF2H2C_2, LDLRAP1, FAM20A, SESN3, CDCA7L, DOCK5, HSD11B1, BORCS5, COQ7,
LRRC17, FAM171A1, NMB, HAS1, ATP13A3, TXNRD1, DUSP4, PSG7, PGD, CTHRC1, PXDN, CXCL1, CCDC74A, CDC42EP4, LRRC20, KRTAP1-3, CEACAM3, CPM, THSD4, BCAM, FADS1, AK4P3, IL13RA1, CHI3L1, CNN3,
DDIT4L, PSD3, ERLIN2, PRKAG2, HMOX1, CDA, CASP9, MFGE8, FAM229B, DNAJB1, ALDH6A1, PTPRJ, CNPY4, NPC1, MME, CNR1, TPM2, FNBP1, ITGA8, ATOH8, IGFBP2, FLOT2, DENND2B, SMURF2, NKIRAS1,
ALKBH7, EXO1, PSAP, CXCL12, GGCX, ESCO2, CEACAM1, CEACAM21, CRISPLD2, TMEM50A, SUSD2, ANKRD1, RAB8B, OSGIN1, ARHGEF3, ANKRD29, KRTAP1-5, SLC12A8, NXN, NT5DC1, MAMDC2, AKR1C3, RAB42, PINK1, PTPRS,
TGFBI, THSD1, AKR1C4, HKDC1, FHL1, PEG10, FAM8A1, MTCL2, SPC24, CFAP126, DHRS3, P4HA1, CYP27B1, SSX2IP, DIS3L, ACO1, TGFB3, PRCP, IL6, PTK7, AQP3, CERK, CCDC74B, PF4V1, TMEM218,
NRIP1, ENAH, CEACAM6, PBX1, SLC25A5, PHF20, PRICKLE2, SUMF1, FIBIN, RAB30, IFT22, DIXDC1, TRIOBP, VSIR, PRR11, SDC1, DPYSL3, RCN1, ITGA4, CORIN, GXYLT2, AP4M1, COL12A1, IKBIP, OGFRL1,
GNG2, GPATCH11, TUB, ELL2, PBXIP1, ZNF668, ZNF395, SPON2, PLTP, CTH, CEACAM5, POGLUT3, ME2, A4GALT, MYBL1, ZNF217, F3, SLC1A1, MAN1A1, LMO7, SIRPA, FADS2, REEP6, SIPA1L1, MAT2A,
RAB11FIP1, CXCL2, NQO1, SHPK, RAET1G, PRSS12, NT5DC2, IDH2, SPARC, TIMP4, DSN1, GINS4, PHF10, CEACAM7, COMP, SLC7A8, CXCL3, VMO1, GFM2, FANCI, GALNT2, PTTG1, NANS, EARS2, USP53,
MID1, RAET1E, CDKN1A, PFDN4, ARB2A, RILPL2, GFPT2, PIP4K2A, KRT33A, LAMC1, RAB23, SDC2, SORT1, LTBP2, C5AR2, LXN, RAD1, CEP70, ZNF3, PSG1, TENM3, SLC2A1, STON1-GTF2A1L, PC, MGARP,
SAA2, CYP1B1, SRD5A3, PTTG3P, PLEKHA2, RPL22L1, ALDOC, GLCE, HSPB1, OSBPL10, CRYAB, XYLB, HILPDA, PTPRG, COL1A1, KRTAP1-1, TTC3, TBC1D4, ADGRA3, HR, PSG8, ATAD2, SH2D4A, RASL10B, VEGFA,
RASD1, GTF2H2, SPICE1, SVEP1, DOCK11, HSPG2, HOXC6, HSPA1B, RAVER2, RFLNB, SBSN, ARHGAP23, PF4, GRIA1, ACP3, CXXC5, GOLPH3, OMA1, THY1, UGDH, SLC47A2, MNMIP1, SAA1, CNN2, EFEMP1,
OLFM1, DHTKD1, PSG6, AKR1C2, ALDH2, ERRFI1, MPI, ZNF106, UCP2, AK3, IRS1, CEMIP, UBE4B, HPD, MLLT11, C1QTNF1, CDH2, CCN2, DHFR2, SYTL2, TBC1D10A, PODNL1, RHOBTB2, ITGA1, APBA1,
ETFB, PLOD2, GPX3, PTGR1, TFRC, BLM, GRAMD1C, CHMP1B, SMAD3, BNC2, GALM, IMPA2, HOXC8, EIF4EBP2, RETSAT, UHRF1, CDCA3, HACD2, AURKA, PAPPA, NPTX2, PPME1, CC2D2A, NID2, ANGPT1,
TMEM120B, OLFML3, RDH5, GASK1B, ABAT, SLIT3, LOXL4, COPRS, TPM1, HSBP1L1, GGT5, RPS10, RAET1L, OBSL1, GATA2, ANKRD13A, FAT1, CALU, CPPED1, RALGPS2, ADGRA2, DHFR, IL6ST, CCN4, NEO1,
CLDN7, CHST11, CRABP2, STON1, PTPN14, ARSI, RITA1, CYFIP2, TGM2, GSTZ1, GAS1, PTTG2, RSRP1, LDHA, DEPDC1, MAB21L1, SLC47A1, GCAT, TPCN1, ALAD, IL13RA2, CTNNAL1, SLC16A5, ATP6V0E2, PNPLA3,
EFS, SEZ6L2, ARMC9, CLU, WNT5A, RHOBTB3, FAM20C, B4GAT1, NR4A2, PLPP3, ZNF791, NMNAT2, CLDN11, EPAS1, SERPINF1, PSG3, HEG1, ABCC3, PDE4D, KRT7, CARHSP1, GREM2, BMP6, ITGA7, LYN,
NUDT16L1, SLC16A7, ST3GAL5, MYCBP, EXOG, AK4, SERPINH1, RCN2, IFT81, SAPCD2, GLA, CSRNP1, PRELP, COL8A1, ACTC1, CCN5, TENM2, PRG2, SOCS6, COLEC12, ID1, DAW1, XYLT1, GTF2IRD1, ALDH1A3,
SLC16A2, B4GALT1, BAMBI, PLIN3, CUL4B, CYP26B1, HSPB6, MYL9, LOXL2, CCL26, PCYOX1, LAMA3, PFKFB3, FBN1, ADARB1, PLAT, ZNF184, COL5A1, PSG9, AGTR1, ID3, HSPB3

Gene set: PMC4904359-12915 2016 267 MOESM12 ESM.xlsx-LEUTX UP-All Significantly Up Regulated Genes Determined By DESeq2 Fold Change Greater Than 1 25 Going Up To An FPKM Of At Least 2
Study: PMC4904359
